Gene set: Watson syndrome
Species: Homo sapiens
Database: Enrichr library Rare Diseases GeneRIF ARCHS4 Predictions
Set type: genes associated with a disease
Resource: https://www.ncbi.nlm.nih.gov/gene/about-generif

Genes (200):
ABL1, ACIN1, ACTR2, ADAR, ADD1, ADIPOR2, AFF4, AHCTF1, ANKRD52, ANO6, AP1G1, AP2B1, APLP2, APP, ARFGEF2, ARHGAP35, ARHGEF11, ARHGEF12, ARHGEF2, ATP13A3, ATP2A2, ATRN, ATXN7L3, B4GALT5, BLTP1,
BLTP2, BMPR2, BPNT2, BTBD1, C6orf89, CANX, CAPRIN1, CDC42BPB, CDC50A, CHD4, CIC, CLTC, CMTR1, CNOT1, CPD, CTNNA1, CTNNB1, CTNND1, DDX17, DDX42, DENND5A, DIDO1, DIP2B, DNAJC5, DVL3,
DYNC1H1, ECE1, ECPAS, EFR3A, EIF4B, EIF4G1, ERBIN, ERGIC1, ESYT2, FAM120A, FAM168A, FAM168B, FUBP3, GANAB, GCN1, GLYR1, GNB1, GNS, GPR107, GTF2I, GTF2IP4, GTF3C1, HDLBP, HECTD1, HERC2,
HIRA, HNRNPU, HTT, HUWE1, IGF2R, IL13RA1, INPPL1, IPO7, ISY1-RAB43, KDM3B, KDM5C, KIF13A, LARP1, LASP1, LMTK2, MACF1, MAP4, MAPK1, MCM3AP, MED13, MED13L, MFN2, MGAT5, MINK1, MLEC,
MPRIP, MSL1, MTCL2, MTOR, MTPN, MYH9, NACC2, NCKAP1, NDST1, NFE2L1, NOMO1, NOP9, NOTCH2, NR2C2, NSD1, NUFIP2, NUMA1, NUP153, OSBP, PACSIN2, PAFAH1B1, PANK3, PBX2, PCNX1, PICALM,
PPP1R9B, PPP3R1, PRKACA, PRPF8, PRRC2A, PRRC2B, PTPN11, PURB, RAB5B, RAD23B, RALGAPB, RANBP2, RNF169, SBF1, SCARB2, SEC16A, SKI, SLC39A7, SLC6A6, SLK, SMG1, SMG5, SNRNP200, SORT1, SP1,
SP3, SPTAN1, SPTBN1, SRCAP, SRRM2, STRN, SUPT6H, TAOK1, TAOK2, TASOR2, TBC1D9B, TCF20, TGOLN2, TJP1, TLN1, TM9SF3, TMEM127, TMEM131, TMEM63B, TNKS2, TRAPPC10, TRIO, TRIP12, TRRAP, UBE2H,
UBE3C, UBP1, UBQLN1, UBR3, UBR4, UBR5, UGGT1, UHMK1, UPF1, USP19, USP24, VPS13D, WDFY3, WDR26, WNK1, XPO1, YWHAG, ZC3H11A, ZC3H7B, ZDHHC20, ZDHHC5, ZFP91, ZNF592, ZNF664, ZSWIM8
